RNA polymerase III complex
Sus scrofa, Gene Ontology annotations

RNA polymerase III, one of three nuclear DNA-directed RNA polymerases found in all eukaryotes, is a multisubunit complex; typically it produces 5S rRNA, tRNAs and some of the small nuclear RNAs. Two large subunits comprise the most conserved portion including the catalytic site and share similarity with other eukaryotic and bacterial multisubunit RNA polymerases. The remainder of the complex is composed of smaller subunits (generally ten or more), some of which are also found in RNA polymerase I and others of which are also found in RNA polymerases I and II. Although the core is competent to mediate ribonucleic acid synthesis, it requires additional factors to select the appropriate template.

Identifier: GO:0005666
Synonyms: DNA-directed RNA polymerase III complex
Parent terms: is a DNA-directed RNA polymerase complex; is a nuclear protein-containing complex
Aspect: cellular component
Evidence codes: IBA biological aspect of ancestor; IEA electronic annotation

Genes annotated directly (9):
- A0A8W4F929: part of, IEA
- A0A8W4F9T1: part of, IEA
- LOC100156985 (DNA-directed RNA polymerases I, II, and III subunit RPABC5 pseudogene): part of, IBA
- POLR2E (RNA polymerase II, I and III subunit E): part of, IBA
- POLR2L (RNA polymerase II, I and III subunit L): part of, IBA
- POLR3C (RNA polymerase III subunit C): part of, IEA; IBA
- POLR3D (RNA polymerase III subunit D): part of, IEA; IBA
- POLR3F (RNA polymerase III subunit F): part of, IEA; IBA
- TPST1 (tyrosylprotein sulfotransferase 1): part of, IEA

Genes annotated directly: part of, IBA; IEA (10):
A0A287BNZ4 POLR1C POLR1D POLR2F POLR2K POLR3A POLR3B POLR3E POLR3GL POLR3K
